# PRR12 (proline rich 12)

Organism: Homo sapiens
Source: ChEA3 tissue library, retina
Content: genes co-expressed with the factor in samples of this tissue

Co-expressed genes (300):
MED15, CHERP, MGRN1, ZNF865, SETD1A, SCAF1, RNF26, AP2A1, RFX1, MAP7D1, PACS1, MLLT1, ZNF628, ZBTB45, MAP2K7, WIZ, DDA1, MRTFA, PTPN23, ZNF580, TRAPPC1, RAVER1, ZNF579, MBOAT7, RAB5C,
ARHGAP23, NFIC, FBRS, ABHD12, PLBD2, CSK, HNRNPUL1, RAB1B, SH3GL1, FURIN, ARHGDIA, LMF2, PPARD, PPDPF, ZNF575, CAMTA2, GBF1, BCKDK, SF3A2, BTBD2, MED25, MAPK7, CANT1, CASKIN2, SETD1B,
TMEM86B, MYPOP, MAP1S, AP3D1, ZDHHC8, POLR2E, SORBS3, PPP1R9B, ATN1, BCL9L, NCOR2, CARM1, LZTR1, RPL28, UBALD1, ZNF524, CAPNS1, ATG9A, R3HDM4, RAB11FIP5, LRFN3, HSPBP1, RARA, SELENOO, SPHK2,
GGN, GAS2L1, NACC1, AHDC1, KMT2B, C19orf47, UBE2L3, TRIM8, CASTOR1, SKI, CTDNEP1, EPN1, CNP, RAB11FIP3, STRN4, CPTP, SAMD10, VPS9D1, PCGF2, TADA3, TMEM259, HCFC1, DCAF15, ZBTB42, TUBG1,
MLF2, CAPN1, CSNK1D, ZNF358, RRBP1, AKT1S1, ZYX, FGD1, JOSD2, RTL8C, KHSRP, SLC10A3, SLC38A12, RAB11B, ETV2, NPRL3, RABAC1, LRP10, MED16, SLC35A4, SNAPC2, PPP6R1, NACC2, PRMT2IP, CAPZB,
NUP62, LRRC8A, NCLN, CTB-50L17.10, CSNK1G2, GIT1, ANKRD52, ZNF444, EMD, CCDC124, NAT14, TIMM13, SYDE1, GNB2, AKT1, ESS2, CD81, SIRT6, ATP5F1D, EPS15L1, TBC1D22A, ENTREP3, UPF1, FZR1, RAI1,
TMEM184B, RNPEPL1, SCAMP4, PXN, RELA, CDC42EP1, LYPLA2, CIC, HDAC10, CYB5R3, IKBKG, EHD2, MBD3, PNPLA2, SELENON, BCAR1, DMWD, SZRD1, G6PD, PML, PRKCSH, INF2, FHIP2B, GNA11, TMEM256-PLSCR3,
PLEC, RIPOR1, RBM42, AP2S1, RAD23A, SLC39A13, REXO1, ZNF837, MIEN1, CC2D1A, AC112497.1, TTYH3, MAP2K2, MYO18A, PRXL2B, ATG2A, DAG1, LDOC1, CBX6, ABHD16B, TGFBR3L, IQSEC2, TAF6, AC018755.16, UBALD2,
SIPA1L3, POLR3H, PCDHGC3, PMM1, FLOT2, SPATC1L, TLN1, ZNF319, ERCC2, ATP6V0C, PCNX3, CBLN3, UBTD1, SHKBP1, RNF208, CDK11B, CDC37, FHL3, HCFC1R1, CCDC61, SHISA4, RNF126, PTBP1, CNN2, WDR1,
MAMSTR, GLIS2, CHTF8, XYLT2, GIPC1, RTL8A, SEPTIN9, GNAI2, DLGAP4, CRAT, PRR14, MAN2B2, HGS, COMT, PCYT2, PNPLA6, SLC16A13, TFE3, SLC25A1, C17orf100, RHBDF1, RRAS, TM9SF1, GALNT2, AGRN,
MANBAL, FBXW5, ZSWIM4, NR1H2, CA5BP1, SMPD1, ZC3H3, ZSWIM8, NHSL3, C11orf68, ACTN4, POM121C, TOR4A, ICAM3, SLC29A1, LAMTOR1, VAC14, ARF3, PRRC2A, MGAT4B, CTD-2021A8.3, ADAT3, PSME3, RALY, TICAM1,
TMEM121, ATXN7L3, FZD2, PIK3R2, ZFPM1, SLC25A23, TMUB1, PRR22, BICRA, SOX12, TBC1D10B, ZNF777, PRPF31, ZDHHC7, TRIOBP, TRAF7, MAP3K11, ANKRD11, GUCD1, ASB16, SRM, ILK, FAM89B, EGLN2, ABHD17A
